Disease: generalized junctional epidermolysis bullosa non-Herlitz type
Species: Homo sapiens
Database: GenCC gene-disease validity submissions
Identifier: MONDO:0019307

Genes (5):
- COL17A1 (collagen type XVII alpha 1 chain): supportive (autosomal recessive, Orphanet) PMID:20301304
- ITGB4 (integrin subunit beta 4): supportive (autosomal recessive, Orphanet) PMID:10792571 PMID:16473856
- LAMA3 (laminin subunit alpha 3): supportive (autosomal recessive, Orphanet) PMID:20301304
- LAMB3 (laminin subunit beta 3): supportive (autosomal recessive, Orphanet) PMID:20301304
- LAMC2 (laminin subunit gamma 2): supportive (autosomal recessive, Orphanet) PMID:20301304
